Organism: Canis lupus familiaris
Source: Gene Ontology annotations
Aspect: molecular function
Evidence codes: IBA biological aspect of ancestor; IEA electronic annotation

Genes annotated directly (5):
- SCAF8 (SR-related CTD associated factor 8): enables, IEA
- SCAF4 (SR-related CTD associated factor 4): enables, IBA; IEA
- LEO1 (LEO1 homolog, Paf1/RNA polymerase II complex component): enables, IBA; IEA
- RTF1 (RTF1 homolog, Paf1/RNA polymerase II complex component): enables, IBA; IEA
- PCIF1 (phosphorylated CTD interacting factor 1): enables, IEA

GO term: RNA polymerase II C-terminal domain phosphoserine binding
Binding to phosphorylated serine residues in the C-terminal domain of RNA polymerase II.
Identifier: GO:1990269
Synonyms: RNA Pol II C-terminal domain phosphoserine binding; RNAP II C-terminal domain phosphoserine binding
Parent terms: is a phosphoserine residue binding; is a RNA polymerase II C-terminal domain binding
